Organism: Homo sapiens
Source: Enrichr library Rummagene transcription factors
Set type: gene sets mined from supplementary tables of open-access papers
Resource: https://rummagene.com/

Genes (119):
GABPA, SUMO3, ATP5PO, MRPL39, SETD4, SLX9, KCNJ15, COL18A1, ETS2, HLCS, IFNAR2, UBE2G2, BTG3, ABCG1, CSTB, PRDM15, VPS26C, TSPEAR, OLIG1, PWP2, TMEM50B, ITGB2, CCT8, U2AF1, NDUFV3,
ADARB1, PAXBP1, USP25, TRAPPC10, RIPK4, PTTG1IP, DYRK1A, PDE9A, APP, SIK1, PIGP, DIP2A, AIRE, HMGN1, RRP1, ADAMTS5, SOD1, ADAMTS1, S100B, SYNJ1, POFUT2, ZBTB21, EVA1C, CBR3, BACH1,
ICOSLG, UBASH3A, PCBP3, SCAF4, PDXK, GART, RRP1B, IFNAR1, MRPS6, KCNE1, MIS18A, TIAM1, CFAP298, TFF3, C2CD2, COL6A1, GET1, RUNX1, PRMT2, NRIP1, YBEY, HSPA13, RCAN1, RBM11, SPATC1L,
PKNOX1, HEMK2, ATP5PF, TRPM2, OLIG2, TMPRSS3, MX2, ITSN1, URB1, DNAJC28, MX1, CFAP410, MAP3K7CL, LRRC3, USP16, LSS, PCNT, CRYZL1, SAMSN1, WDR4, ERG, MCM3AP, CYYR1, IL10RB, BACE2,
BRWD1, SLC37A1, MORC3, SON, LTN1, SLC19A1, AGPAT3, DONSON, DOP1B, SLC5A3, IFNGR2, CBR1, TTC3, CHAF1B, COL6A2, GATD3, PFKL, RWDD2B, PSMG1

Gene list: PMC10260402-41588 2023 1399 MOESM4 ESM.xlsx-G STAT3 X T21 RNAseq HSA21-Gene Name STAT3
Study: PMC10260402
